Organism: Mus musculus
Source: Gene Ontology annotations
Aspect: cellular component
Evidence codes: IDA direct assay

Genes annotated directly (4):
- Ift172 (intraflagellar transport 172): located in, IDA PMID:24339785
- Nme8 (NME/NM23 family member 8): located in, IDA (part of sperm) PMID:12909633
- Pithd1 (PITH (C-terminal proteasome-interacting domain of thioredoxin-like) domain containing 1): located in, IDA PMID:31915251
- Ropn1 (ropporin, rhophilin associated protein 1): located in, IDA (part of sperm) PMID:11278869

GO term: sperm cytoplasmic droplet
A small amount of cytoplasm surrounded by a cell membrane that is generally retained in spermatozoa after spermiogenesis, when the majority of the cytoplasm is phagocytosed by Sertoli cells to produce what are called residual bodies. Initially, the droplet is located at the neck just behind the head of an elongated spermatid. During epididymal transit, the cytoplasmic droplet migrates caudally to the annulus at the end of the midpiece; the exact position and time varies by species. The cytoplasmic droplet consists of lipids, lipoproteins, RNAs, a variety of hydrolytic enzymes, receptors, ion channels, and Golgi-derived vesicles. The droplet may be involved in regulatory volume loss (RVD) at ejaculation, and in most species, though not in humans, the cytoplasmic droplet is lost at ejaculation. Note that the cytoplasmic droplet is distinct from 'excessive residual cytoplasm' that sometimes remains in epididymal spermatozoa, particularly when spermiogenesis has been disrupted.
Identifier: GO:0097598
Synonyms: sperm residual cytoplasm
Parent terms: is a cytoplasmic vesicle
